# basal protein localization

Organism: Danio rerio
Source: ZFIN single-gene phenotypes, by affected structure or process
Aspect: biological process

Any process in which a protein is transported to, or maintained in, basal regions of the cell.

Genes whose perturbation gives this phenotype (1):
- rbm19 (RNA binding motif protein 19): (disrupted) rbm19<fw07g/fw07g> (TL) ZDB-PUB-030728-19

Identifier: GO:0045175
Synonyms: basal protein localisation; establishment and maintenance of basal protein localization; establishment and maintenance of protein localization in basal part of cell
Parent terms: is a intracellular protein localization
